# UDP-galactose transmembrane transporter activity

Organism: Drosophila melanogaster
Source: Gene Ontology annotations
Aspect: molecular function
Evidence codes: IBA biological aspect of ancestor; IDA direct assay

Enables the transfer of a UDP-galactose from one side of a membrane to the other. UDP-galactose is a substance composed of galactose in glycosidic linkage with uridine diphosphate.

Genes annotated directly (4):
- frc (fringe connection): enables, IDA PMID:11533661
- meigo (medial glomeruli): enables, IBA
- senju (senju): enables, IDA PMID:25901322; IBA
- Ugalt (UDP-galactose transporter): enables, IDA PMID:11784306; IDA PMID:12460768; IBA

Shown not to apply (2):
- frc : enables, IDA PMID:11533660
- nac (neuronally altered carbohydrate): enables, IDA PMID:16344471

Identifier: GO:0005459
Parent terms: is a pyrimidine nucleotide-sugar transmembrane transporter activity
